microRNA set: release of sequestered calcium ion into cytosol by endoplasmic reticulum (GO:1903514)
Species: Rattus norvegicus
Database: miEAA, GO Annotations indirect mature

microRNAs (2):
- rno-let-7i-5p
- rno-miR-21-5p
